colon (part 1 of 2)
Homo sapiens, Harmonizome dataset TISSUES Text-mining Tissue Protein Expression Evidence Scores

The part of the large intestine that extends from the cecum to the rectum. (BRENDA Tissue and Enzyme Source Ontology, BTO_0000269)

Set type: tissue
Association: protein-tissue associations from automated text-mining of biomedical literature
Measurement: association by text-mining

Genes (3626):
TP53, MLH1, ABCB1, KRAS, NRAS, HRAS, PTGS2, MUC2, MSH2, CASP3, APC, CDH1, CALCOCO2, TYMS, CCND1, MPO, OCLN, PYY, SI, TNF, BAX, CDX2, AKT1, EGFR, TJP1,
TOP1, CFTR, TAC1, GAST, VIP, IL1B, ODC1, CDKN1A, TNFSF10, HNF4A, CLDN7, CLDN1, GSTA1, PCNA, CXCL8, CD4, GSTA2, GSTA4, GSTA3, BIRC5, MSH6, KRT20, NTS, PARP1, NQO1,
MUC1, ANXA5, VDR, CA7, LGR5, MUC5B, SRC, CD44, TFF3, INS, ABCG2, SLC26A3, ALB, APOLD1, PPARG, ABCC3, CASP8, MMP7, JUN, SST, GCG, BCL2L1, LCT, TGFB1, PMS2,
CTNNB1, CYP3A4, ALPG, ALPL, ALPP, CD79A, GPX2, CASP9, STAT3, SMAD4, PROM1, IGF1, PIK3CA, UGT1A1, CDX1, MMP2, TLR4, ABCC2, CDKN2A, TACR2, DNAH8, DPP4, ERBB2, NR1I2, IL10,
HTR3A, SOD2, CSN1S1, MMP9, CLDN4, HDAC9, CAT, IL6, CEACAM6, GPX1, SLC15A1, CDK2, FN1, SLC35A2, NOD2, ICAM1, CCK, FOS, EPCAM, GRP, UGT1A10, CEACAM1, CYP1A1, B3GAT2, MTOR,
SMUG1, NFKBIA, GPX4, MLN, UGT1A8, CEACAM5, CDK4, ALPI, TYMP, FURIN, TLR5, GPX5, VEGFA, CHEK1, CCNB1, UGT1A9, UGT1A6, PTEN, GUCY2C, SLC16A1, MUC3A, DNMT3B, MUC4, FASLG, NOX1,
KRT7, TGFBR2, NPC1L1, MRPS7, UGT1A7, TACR1, TLR2, UGT1A5, NR1H4, H2AX, FOXP3, AXIN1, IL17C, MSH3, UGT1A4, UGT1A3, SLC10A2, IL2, CALCA, IGF1R, IGF2, CYP1A2, DPYD, CCL20, LTF,
TF, SELE, F2RL1, APOB, LOX, TNFRSF10B, PIGR, NPR1, REEP5, PPY, SCNN1G, ESR1, MUC6, FTH1, MET, CYP27B1, LGALS7, DNTT, PPIG, PLAU, CD86, PMS1, CLDN3, MUTYH, DNMT1,
DECR1, GSK3B, FTL, PPARA, GUSB, CDK1, HSPA4, CHGA, RAC1, NPY, HIF1A, NR3C2, MYC, RAC3, ZHX2, TFF2, CCKBR, CD68, MYD88, TSPO, RUNX3, AQP8, IGFBP3, MGMT, SLC11A2,
XIAP, HNF1A, ENPP7, HPGD, NPS, HSD11B2, GSTP1, KCNN4, CAV1, LEP, ABCC1, GSTM2, SLCO2B1, EDNRB, ACTB, PTGS1, KLF4, TRPV1, SYNE1, ESR2, ENO2, UPP1, H3-3B, H3-3A, CDKN1B,
H3-7, AHR, AREG, NOS2, CDC25C, MAPK8, HSP90AA1, CXCL1, CD34, IGHV3-30, ACTG1, FFAR2, TNFRSF1A, SCNN1A, NAT1, SLC5A8, CRP, MYLK, NOXA1, STX2, SLC36A1, GAPDH, GLB1, KNG1, KDR,
HDAC1, ST8SIA2, CA9, NOXO1, SULT1A1, GRPR, TRPV6, DCLK1, DIABLO, BCL2, MIR21, CYP24A1, FLT1, EIF2AK3, STAT1, MGAT5, MAPK3, MDM2, FABP6, LPA, HPGDS, CALB2, ERBB3, AURKB, KIT,
LEF1, MADCAM1, TFRC, PTGER4, LGALS3, GAL, AXIN2, SLC9A3, HBA2, RET, ANPEP, IL4, DEFB4A, CASR, NR3C1, EPHB2, CTNND1, HBA1, ATM, PLA2G1B, ITGA2, TFF1, HEPH, IFNA1, SELENOS,
AQP3, MGAM, GSR, CD55, CCL2, NTSR1, SLCO1B3, CDH17, ACHE, CBS, ATP4A, PXN, MLNR, CRYZ, ALOX5, ABCC4, ATP12A, TIMP1, ELAVL3, GSTT2, SYP, KCNQ1, ZEB1, CHAT, CSK,
F2, KRT18, MIR145, FASN, GSTT2B, MX1, CASP7, PTGDS, SLC2A2, CARD17P, NCAM1, CALM2, CALM3, CALM1, AIFM1, C19orf48P, HMOX1, CYP2E1, GUCA2B, LAP3, CXCL10, KRT8, VCAM1, LYZ, CTSB,
B2M, TERT, FGF7, ERCC1, FGF2, TJP2, CHFR, MAPK14, CDC42, RB1, NR1I3, POR, CALB1, GPA33, SMAD2, ZNF135, FGF19, DCC, IL1A, GOT2, NHERF1, GHRL, SELP, NAT2, FABP1,
NOTCH1, MMP1, TCF7L2, PLG, RELA, GSTM1, ILK, DEFA5, RNASEH2A, APOA1, CAMP, TXN, PTPN12, HLA-A, TLR9, PTPN11, FUT3, NHERF2, SLC2A1, BRCA1, ITGAM, SPINK1, NFE2L2, AKR1B10, MUC17,
GPBAR1, AFP, WNT3A, ELANE, CEACAM7, CYP2B6, KCNE3, OLFM4, PPARD, MIR192, MYLK3, FHIT, SLC46A1, STK11, HMGCR, TAP1, SMAD3, PTPA, APAF1, PTPRD, FXYD3, KEAP1, MTTP, BCL2L11, UGT2B4,
SAT1, CYBRD1, MCRIP2, TOB1, HDAC3, MUC12, GLP2R, PLA2G2A, CRH, AURKA, PLK1, CYP1B1, STAT6, FADD, CTSD, PBK, BECN1, XAF1, CSF2, NOCT, DHFR, FPGS, CD24, CCL25, TNS4,
IL23A, AKR1B1, REG3A, TCERG1L, CDC25A, KCNMA1, BIRC3, HGF, EIF4E, FABP2, CCR6, WNT5A, STX1A, SLC6A4, SFRP1, ITGAE, CDCP1, ST14, JAK2, GDF15, NLRP6, MMP3, ABCA1, CXCR4, TSPAN8,
MTHFR, ST6GAL1, SLC25A16, MUC13, PDCD4, FUT4, DUOX2, CDK6, IGFBP2, SOCS3, TIMP2, FUT2, B4GALNT2, CA1, GALNT12, ACADS, PTGES, RAG2, MIF, ACE, SGK1, F3, NOD1, CLDN8, GLI1,
CNR1, CXCL12, RAG1, HDAC2, MVP, IL17A, MKI67, ATG16L1, TNFRSF1B, EPHA2, AK6, HNF1B, TNC, CASD1, IL18, CSE1L, HIC1, NMU, SELL, TACR3, CXCL2, S100G, MNX1, NKX2-1, CHKA,
PRDX5, FCGBP, LGALS4, BSG, ADA, DKK1, S100A9, FFAR4, SRSF1, CYP2W1, HPSE, LY96, MIR31, ACP3, CACNA1G, ITGB1, TNS1, TOLLIP, ARSH, PTK6, GSTT4, MACC1, SFRP2, GSTT1, OGG1,
MLH3, PPP2R1B, RBP2, NMT1, SULT1A4, GATA6, TNFRSF10A, UGT2B7, WIF1, BRCA2, IRF1, SLC51B, FSCN1, IRAG1, CTSS, PRF1, PTCH1, SLCO1B1, SLC5A6, MFGE8, NEDD4, CGN, ENDOG, APOA4, BCL9L,
HLA-B, CA2, EGR1, TIAM1, PCSK7, HOXB13, SREBF2, TRAC, BIRC2, KLK3, REG1B, GPR119, CXCR2, AMD1, SEBOX, VEGFC, ZBTB10, BCL10, HSPD1, SLC26A6, DLC1, PCSK6, CRABP1, PAOX, TXNRD1,
SP1, SCARB1, DVL1, PTPN13, MBD4, RASSF1, GART, PDZK1, TFIP11, LGALS1, SFRP5, STX3, MARVELD2, GLS, EZR, HMGA2, THBS1, IKBKB, GADD45A, SIRT1, COL18A1, PLA2G4F, TCN2, KLK1, SULT1B1,
FOLR1, RETNLB, HMGB1, KRT23, INSR, RGS19, GLS2, CES2, CBL, CD59, ITGB4, TLR3, SLC22A1, PRKDC, SLC40A1, IDO1, FERMT1, TRPA1, LIN28B, RPSA, ELAVL1, CREB1, BMI1, CES1, MIR215,
EDN3, SLC2A5, IGF2R, CCR5, F11R, HSD11B1, SLC25A26, G6PD, JUP, BIRC7, GGT1, ITGAL, SCNN1B, MAP4, RXRA, SDC1, ABCG8, TJP3, DDIT3, PTPRT, LCN2, CD82, TCF7, TRPV5, EXOSC10,
PER2, SLC4A4, HAMP, CCND3, MST1, KLF5, ANO1, P2RY2, DEFA6, GZMB, GPR35, WNT1, S100A4, IFNB1, TIMP3, SPINT1, REG4, CCL28, ETS1, PTHLH, EIF4EBP1, MMP10, CBLIF, ANXA2, HBEGF,
JUND, CCKAR, REG1A, PKM, TEF, YES1, IFNA2, TGFB2, MYO5B, INSL5, MS4A12, RNGTT, CDH2, PRDX1, WEE1, ADSL, FAXDC2, CA4, CXCL14, GIP, RARB, NEDD4L, UCK2, FOSL1, SLC6A14,
NF1, TOP3A, EREG, ANG, RGCC, SOX10, MEP1A, ST3GAL3, SPHK1, DUT, SLFN12, GDNF, CXCR3, HCAR2, MIR17, PRTN3, XRCC6, CD80, BMPR1A, SERPINE1, S100A8, SLC26A2, ACSL5, NEUROG1, GGT2P,
HSP90B1, CPA5, UCK1, REG3G, PIM3, SAA1, NAPSA, NEU3, UCKL1, IFITM1, BAG4, FGFR2, APOC3, IL13, BAG1, TNFRSF12A, HSD17B6, IRAK1, UMPS, H4C3, H4C2, H4C1, H4C6, H4C5, H4C4,
H4C12, H4C11, H4C9, H4C8, TPM1, H4C15, CMA1, H4C14, AQP4, CXCL9, DACH1, CA3, KHSRP, CHPF, H4C13, PRSS8, H4C16, IFNGR1, PGF, PCCA, ABCG5, BBC3, AGR2, SLC51A, PLS1,
TMPRSS4, XBP1, SCGB1D1, KRT19, PDYN, CFLAR, ARHGEF1, HFE, PLCG1, IL22, FGF1, SLC19A2, DNM2, HSF1, CASP6, IGF2BP1, PSMC6, PTTG1, SULT1C2, DSG2, SPTA1, DUOX1, ATF3, WT1, AKT2,
SLC6A6, NGF, RHAG, SLC19A3, SLC39A4, BEST2, VANGL1, CABLES1, TAGLN, VCL, LRRC25, MAPT, FUT1, MAPK9, KCNK15, DYRK1B, SHH, ZG16, DCK, ADCYAP1, ATP5PF, CDH22, PTPN1, CRHR1, ERBB4,
RHOB, NFIB, SLCO6A1, BUB1B, AKR1C1, MSI1, POU2AF3, TM9SF3, CD46, NR5A2, RETN, FLOT1, RXFP4, ANGPTL4, SLC30A5, BNIP3, SMAD7, IL1RN, ISX, PCLAF, SOX9, GJA1, RAD51, IGFBP7, AR,
FHL2, HLTF, ADCY2, TMSB4X, POMC, EDNRA, FUT6, ALDH1A1, HGFAC, SPDEF, MAPK12, ATP7A, STEAP1, PTH, MMP11, HOXA4, STC1, SDF4, PNLIP, RPS6KB1, ADAM17, HDAC8, AMACR, MIB1, PRB2,
CLCA1, LTBR, EEF1A1, HLA-C, CTHRC1, SLC2A7, LAMP1, SPP1, ST3GAL1, CLDN15, CEL, ATP11A, UNG, CYB5A, NT5E, B4GALNT3, KLK6, NUP88, TGM2, SMAGP, PYGB, PTPN3, SULT1A2, ENO1, IFNG,
PYGL, RELB, UBD, DEFB1, SND1, CD40, SLC18A3, FGFR4, SLC5A11, SIM2, CYP2A6, SULT1A3, HNMT, PYGM, FAM107B, TNIK, MAPK1, KCNN3, NFIA, ACTA1, TBX1, IL11, ADHFE1, MTR, RBP1,
DDX28, DKK4, DUOXA2, COLCA1, POU2AF2, FZD1, PLAT, LCK, PRODH, TP73, NDRG1, CES3, M6PR, SLC16A4, XRCC1, ABCB4, PDGFRA, UBE2S, SARS1, PIDD1, LALBA, CXCL5, TST, FOLR2, S100P,
UCN, B3GALT5, HPR, RALA, SNAI1, MPG, CRHR2, NME2, PRKN, METAP1D, TYRO3, FCGRT, NFIC, CYP2D7, NLE1, LTB4R, PER1, TKTL1, NFIX, REL, AKR1C3, CCL5, ACVR2A, SLC5A5, PDE5A,
LCA10, FBXO17, TCEAL9, GLT1D1, DCAF12L2, RPS6KL1, TCEAL3, TCEAL6, OR2B3, ZNF583, MTUS1, NOS1, PCSK9, FZD7, BCL9, DERA, SAA2, TH, CYP4B1, LGALS8, CEMIP, ABCC5, CP, CYP2C9, CHST4,
ACTN1, SDHA, PPP2CA, SLC30A1, FMNL2, CYP2D6, KSR1, PHB2, TFPI, CADM1, ST6GALNAC1, HPD, MAP3K9, WNT2, SUMF2, CPA1, SLCO2A1, PHB1, PER3, IL32, CALD1, DGCR8, TKTL2, MAP2, KAT5,
RFC2, CDK8, TLR10, SERPINB1, CALR, SLC12A1, NPPA, HSPA8, VIPR1, ENG, CCL13, MYCL, CASP2, BIK, ITGB2, S100A11, CTNNA1, OPRM1, GPR15LG, CA12, ALOX12, DLL4, COL3A1, PGR, SMPD1,
HOPX, PNOC, KLRK1, ATR, RABEP2, TK1, BCHE, PGLYRP3, VWF, HP, LEPR, GATA5, SELENOF, DAPK1, ADM, NDRG2, SEPTIN9, FGFBP1, RIPK3, HLA-DMA, TMEM240, GNAT3, MYB, LRRC3B, CXCL3,
MECOM, ACE2, TNFRSF6B, MIR221, A4GALT, CTRL, HTR4, CCNE1, NONO, BAD, CHI3L1, HAS3, ATF4, PPP1R14A, HDAC6, ATIC, ITGA6, PPP1R15A, PTK2, RSPO2, CLDN5, SLCO1A2, PAK1, UBE4A, CHRM3,
ADRB3, PLA2G4E, ABCC13, BEND4, ZFYVE9, CCND2, IGFBP6, WNT10A, ANXA1, SENP2, SLC1A5, CD58, MMP14, SOX2, CCR3, PHLPP2, AASDHPPT, TRPC7, XPA, IFT38, APP, DVL3, MIR19A, ARRB1, ITGA9,
ERCC2, B3GAT1, IHH, MIR146A, FZD10, TMPRSS15, TDG, IRS1, STOM, ESAM, SLC16A3, E2F4, ALDH2, UBE2K, GPR39, DKK3, CD5, NMB, HLA-DRB1, SH3PXD2B, NOS3, METAP2, HTR3D, TKT, F8,
HRH2, PYCR1, SUMO1, TLR1, IL10RA, HRH1, MIR203A, PRKAR2B, USF1, SOAT2, HSD17B2, LZTS2, TBXAS1, EIF2S1, PTGDR, KLK14, TRPM6, TRMT9B, TGFBR1, ZBTB49, PDCL2, APOBEC1, MBTPS1, HAS1, CLDN2,
SLC27A4, CYP7A1, CD69, PDGFRB, AGER, UGT2A1, FAAH, CNOT2, CILK1, KCNG1, GPX3, RSPO1, HSPA1A, ITGB6, IL10RB, CD63, ETV4, IER3, ALDH3A1, MMP28, PI3, BRAF, FXYD1, ARHGAP11A, LRP5,
YWHAZ, PSENEN, TLR7, SLC30A4, FGFR3, CCR7, LAMB2, ENC1, ITGA5, DTX1, SLC44A4, MTDH, PTPRJ, DEFB104B, CANX, STK26, P2RY6, ATP2A3, SLC23A1, TREH, ITGB7, XPO1, IGFBP5, PTAFR, CXCL11,
LYVE1, ATG5, ERN2, CYP26A1, CLIC1, SMO, PINX1, WASHC4, MIR22, NANOG, TMEFF2, SLC34A2, STAT5B, MYOF, NOX3, FFAR1, IRGM, HK1, NME1-NME2, FLT3, FOXM1, CXCR1, CES4A, PATZ1, EID2B,
RTL8C, ROCK1, MAP2K1, JAK3, MRE11, DMBT1, UBXN2A, CD83, BTC, CHST5, UPRT, JAK1, USF2, LONP1, SULT1C3, CD19, TRAF3, LMNB1, RORC, RAB8A, NLRC4, CYP2C8, CXXC4, RAC2, MRAP,
RPL32, IL22RA1, MAP1LC3B, PPP1R12A, TAS2R1, EXO1, TICAM2, GRB2, UGT2B10, CYP4F12, KLF10, C1GALT1, LGR6, TSG101, YBX1, GSN, SEMA5A, PDE4A, HK2, TPH1, BEST4, COASY, MIR137, ATG7, LPAR2,
SLC60A2, FEN1, HNRNPA1, HPN, EPHB4, CTLA4, CDKN2B, PRAC1, CCL3, TMBIM6, MIR32, ITGA3, EPHA1, UGT2B15, ADRA2A, VIL1, SDC2, MRPL33, FBXO16, IL18BP, KLK10, PIM2, FUT5, PHACTR4, FOLH1,
CTSL, IL15, ABO, FGF10, RIPK1, LDLR, STK3, SPN, ALK, GALNT1, ICAM2, WNT2B, ZEB2, NGFR, IL2RA, HSPA9, MAP3K20, TWIST1, SLC9A8, PDZK1IP1, TYR, HPRT1, CA14, TIMCC, IRF6,
GATA4, CDSN, MAST3, MMP13, SLC31A1, C3, DEFA1B, RPA4, SLC16A5, HTRA2, CYP2C19, MICA, CD276, CDA, OSGIN2, PRRC2A, MIR133B, PIP, JAG1, PTOV1, MRGPRX4, CASP4, GCLC, SLC15A3, IGFBP4,
SULT2B1, EEA1, MMUT, RNASE3, DAP, PRAF2, CDKN1C, TTR, SLC29A2, MME, SULT1E1, TLR6, UNC5C, NOX5, UGCG, NOL3, FGD1, ABCB11, B3GNT6, LUM, SLC39A1, CISH, MMD, CD226, MSN,
SSTR2, PPAT, NFKBIB, DEFA1, KLRB1, DDR1, NDUFA13, CDC25B, CRB3, CREBBP, UCN2, SLC9A2, TUSC3, HSD17B1P1, PDGFB, GUCA2A, NID1, ANGPT2, ITGAV, ARG1, RDX, APOE, NPM1, SOCS1, LTA4H,
AKR1C4, TSLP, CTU1, UGT2B11, CTSC, HDAC11, FGFR1, ASCL2, PRNP, BTN3A3, SERPINA4, RAB2B, SULT2A1, FFAR3, SOCS2, ELF3, CA6, GSS, IRS2, NTN1, CEP55, GSTA5, TOX4, DSCC1, MPIG6B,
FUBP1, HABP4, STK33, XDH, YWHAE, ITLN1, SELPLG, PKN1, CTCF, WNT9A, INTU, TLR8, LAMP2, SCN10A, PHLPP1, BBS2, CDAN1, ATF6, CXADR, SELENBP1, CCNE2, VSIG1, VDAC1, FOSB, SLCO5A1,
CCR2, GIPC2, FZD5, MT2A, FN3K, ADAM19, SKP1, B3GNT1, IRAK3, ANAPC10, PLA2G3, GLUL, CUL2, P2RX3, GHR, CCNG2, CSGALNACT1, B4GALNT1, AIG1, THY1, HPS4, SELENOH, CAV2, PTP4A3, TRAPPC4,
TRAF6, DUSP11, GP2, STARD13, RCC1, NELFCD, CTTN, P2RX2, HMGCS2, ANXA4, ST6GALNAC2, LATS1, RHD, ATP2C1, HRH4, PYCR2, CLCA4, PGRMC1, LYPD3, MAN1A1, HMGA1, IFITM3, HLA-G, ATP1B1, EGLN3,
PLA2G10, CERS6, EDN1, EIF3A, MICB, MLLT1, PKLR, MDK, ATXN7L1, PYCR3, AQP2, UCN3, ZNF217, TCN1, SCG5, DFFA, SMS, ADGRE5, CDH3, RAD17, PDPN, WRN, CFH, HIPK2, TOP2B,
ATOH1, MX2, GHSR, GOT1, PHOSPHO2, SAR1B, HMGN2, ATF2, NFKB1, SPG7, RHOXF2, SP3, RNASE1, HINT1, NBPF10, AMBP, CYP2F1, TPT1, B4GALT5, BMP4, DICER1, UBE2N, GCNT3, CTXN1, EPHX1,
SDHAF2, SNAP23, UVRAG, DLG1, FYN, EIF4EBP3, ARHGEF17, FZD4, MMP12, AKAP12, ATP8B1, KCNE1, TRGV11, ZNF410, LASP1, EIF3E, B3GALT1, RBM3, FOXO3, STEAP3, DNAJB7, ZIK1, ST3GAL4, ROCK1P1, RASA1,
PCSK1, MYLKP1, ASCC3, HECA, IL33, LHFPL1, HDAC4, RNF112, HTATIP2, ARSB, TNFSF14, NUAK1, IL22RA2, SREK1IP1, SERPINB5, MUC7, ATP5IF1, GLI2, ZKSCAN7, SYMPK, S100A5, BRS3, ING1, GSTM3, GUK1,
UGT2A3, KDM4B, SESN1, PML, NHERF4, GLP1R, PRKG2, WNT5B, LBR, CCL11, ASAH2, DHODH, EDN2, IQGAP1, THBS2, SREBF1, SLCO4C1, SLC6A1, CTBP1, SLC15A4, SDR9C7, SNED1, PKIG, GAA, SHANK2,
CDH11, ARHGEF12, ZBTB4, SLCO3A1, CD320, SSTR5, CD209, DNMT3A, PTS, SRPRB, FNDC3A, PLAUR, VHL, PROM2, TUBA1A, MAP3K2, HNRNPH2, KCNJ8, FOXA2, ZNF148, PSAT1, FAT1, MYOD1, NOTO, MGAT4C,
NDRG4, SFN, GHRH, SLC29A1, PIGA, NLRP3, CHEK2, ADORA2B, RBCK1, KRT5, RPS6KA6, AKR1C2, CCNB1IP1, CD9, MAP7, TNFSF15, SIAE, CPE, ATG10, TMEM8B, HGS, SGPL1, PRL, RPL7P32, NKD2,
MORF4L2, PATJ, NBPF1, CBFA2T3, PROS1, HEXB, LGALS9, MIR10B, PCDH11Y, TAS2R7, TGM1, CALU, MED1, RBMS1, COMMD10, STARD7, PSMG2, FLOT2, NEK8, SENP1, RNH1, TOX, MON1A, S100A6, SMOX,
GRHL1, CD6, LTA, CEACAM8, NOTCH2NLA, RPUSD2, SLC5A2, CARTPT, ANTXR1, TACC1, UCP2, COX6B1, PIK3CG, NEU2, ACR, SNCG, CASK, NDST1, APRT, PSMB7, HOXD8, ANK1, GIPC1, CYP2A13, CA5A,
GLO1, KCNN1, SNX1, ETHE1, UHRF1, TNFRSF9, CARMIL2, DR1, AVP, ENSA, OSMR, IRAK2, ARHGAP1, SLPI, GREM2, CD74, ADGRE3, ENPP2, GGA3, HPX, PCDH11X, PPP2CB, DCLK3, DFFB, CCNA1,
TMEM69, IGFBP1, BOC, ITGB8, MYO1A, SULF2, HDGF, SLC9A1, SLC35B3, ELAC2, CEBPB, CTH, TAS2R9, SIAH1, UGT2B17, WIPF2, ADAM10, KLB, MIR93, FAM3C, MMP25, CLEC19A, NUCLEOLIN, MAP3K1, SLC43A2
